# flurbiprofen

Organism: Homo sapiens
Source: DSigDB
Evidence: text mining of abstracts

Genes named with it (9):
- APP (amyloid beta precursor protein): PMID 24005968, 24005968, 21868380, 24161403, 21995415, 21405086
- COX8C (cytochrome c oxidase subunit 8C): PMID 20441531, 25061885, 20450253, 24548820, 21505570
- CYGB (cytoglobin): PMID 23041648, 23777257, 23596058, 21347438, 22547083, 21107456
- CYP2B6 (cytochrome P450 family 2 subfamily B member 6): PMID 23118231, 23041648, 23777257, 22809492, 22547083, 22900583
- CYP2C8 (cytochrome P450 family 2 subfamily C member 8): PMID 21223634, 22237256, 23047652, 23047652, 23118231, 20850770
- DSC2 (desmocollin 2): PMID 21547670, 23600652, 21132519, 22957435, 22359146, 22595132
- FAAH (fatty acid amide hydrolase): PMID 25061885, 20498712, 24548820, 21505570, 24120370
- HLP (hyperkeratosis lenticularis perstans): PMID 20850770, 24038489, 22547083, 19756558, 22900583, 21849623
- PTGS1 (prostaglandin-endoperoxide synthase 1): PMID 22882748, 22583483, 22583483, 20441531, 20441531, 21505570
